histiocytosis
Homo sapiens, Harmonizome dataset GeneRIF Biological Term Annotations

A lymphatic system disease that is characterized by an excessive number of histiocytes. (Human Disease Ontology, DOID_3405)

Set type: biological term
Association: gene-biological term associations from literature-supported statements describing functions of genes
Measurement: association by literature curation

Genes (36):
- ALK (ALK receptor tyrosine kinase)
- ARAF (A-Raf proto-oncogene, serine/threonine kinase)
- BRAF (B-Raf proto-oncogene, serine/threonine kinase)
- CASP8 (caspase 8)
- CCR6 (C-C motif chemokine receptor 6)
- CCR7 (C-C motif chemokine receptor 7)
- CD163 (CD163 molecule)
- CD1A (CD1a molecule)
- CD207 (CD207 molecule)
- CFLAR (CASP8 and FADD like apoptosis regulator)
- CSF1 (colony stimulating factor 1)
- DKK1 (dickkopf Wnt signaling pathway inhibitor 1)
- FADD (Fas associated via death domain)
- FLT3 (fms related receptor tyrosine kinase 3)
- FLT3LG (fms related receptor tyrosine kinase 3 ligand)
- IFNGR1 (interferon gamma receptor 1)
- IL17A (interleukin 17A)
- IL1B (interleukin 1 beta)
- IL1RN (interleukin 1 receptor antagonist)
- ITGAL (integrin subunit alpha L)
- ITGAX (integrin subunit alpha X)
- ITPA (inosine triphosphatase)
- JAG2 (jagged canonical Notch ligand 2)
- JAK2 (Janus kinase 2)
- KITLG (KIT ligand)
- MAP2K1 (mitogen-activated protein kinase kinase 1)
- MKI67 (marker of proliferation Ki-67)
- NOTCH1 (notch receptor 1)
- PECAM1 (platelet and endothelial cell adhesion molecule 1)
- PTPN6 (protein tyrosine phosphatase non-receptor type 6)
- SEMA6A (semaphorin 6A)
- SLC29A3 (solute carrier family 29 member 3)
- TNF (tumor necrosis factor)
- TNFRSF11B (TNF receptor superfamily member 11b)
- TNFSF11 (TNF superfamily member 11)
- TP53 (tumor protein p53)
